rno-miR-19a-3p
Rattus norvegicus, miRDB v6.0

Method: targets predicted by MirTarget, scored from 50 to 100; a score above 80 is most likely real

Predicted targets, score 80 to 90 (103):
Abhd17c Arc Arfgef1 Arfip1 Arhgap12 Armc8 B3galnt2 Bet1l Bmp3 C4h2orf42 Cacna1c Cast Cbx7 Cc2d1a Cd47 Chp1 Cldn8 Dennd6a Desi2 Ebf2 Enc1 Epn2 F3 Fbxo8 Flnc
Grsf1 Gtf2h1 Hic1 Hprt1 Id4 Igsf3 Kcnq5 Kpna6 Ldaf1 Mapk6 Mapre2 Mbd6 Mbnl2 Mier1 Mmgt1 Mon2 Mprip Mycn Nptn Nr3c2 P2ry10b Pcsk5 Pgm2l1 Phf12 Pik3ca
Pknox1 Pnrc1 Ppara Prrt3 Rab18 Raf1 Rap1a Rap2c Reep3 Rhob Rin2 Rnf167 Robo2 Rpe65 Sdc1 Sec11a Sephs1 Slc46a2 Slc48a1 Slc9a1 Slc9a2 Socs1 Sox4 Srsf6 St3gal5
St8sia3 Stk17b Tbc1d19 Tbc1d8 Tbk1 Tgm3 Tm6sf1 Tmem65 Tnfrsf12a Tspan2 Ube2a Vamp3 Vcf1 Vps29 Vps37a Wdfy3 Wdr1 Wdr20 Wdr26 Wdr44 Yipf6 Zbtb10 Zc3h7a Zc3h8 Zfand5
Zfp367 Zfp521 Zfyve26

Predicted targets, score 90 to 100 (101):
- Fbxo48 (F-box protein 48)
- Klf10 (KLF transcription factor 10)
- Gulp1 (GULP PTB domain containing engulfment adaptor 1)
- Tnks (tankyrase)
- Crebrf (CREB3 regulatory factor)
- Bmpr2 (bone morphogenetic protein receptor type 2)
- Btbd7 (BTB domain containing 7)
- Plaa (phospholipase A2, activating protein)
- Emx2 (empty spiracles homeobox 2)
- Tor1b (torsin family 1, member B)
- Ino80 (INO80 complex ATPase subunit)
- Wnk1 (WNK lysine deficient protein kinase 1)
- Neurog1 (neurogenin 1)
- Gpr155 (G protein-coupled receptor 155)
- Rnf111 (ring finger protein 111)
- Acsl4 (acyl-CoA synthetase long-chain family member 4)
- Grb10 (growth factor receptor bound protein 10)
- Pptc7 (protein phosphatase targeting COQ7)
- Elmod2 (ELMO domain containing 2)
- Snx17 (sorting nexin 17)
- Zfp518a (zinc finger protein 518A)
- Dsel (dermatan sulfate epimerase-like)
- Chmp1a (charged multivesicular body protein 1A)
- Ndfip2 (Nedd4 family interacting protein 2)
- Hbp1 (HMG-box transcription factor 1)
- Wac (WW domain containing adaptor with coiled-coil)
- Ubl3 (ubiquitin-like 3)
- Impdh1 (inosine monophosphate dehydrogenase 1)
- Rgl1 (ral guanine nucleotide dissociation stimulator like 1)
- Vps4b (vacuolar protein sorting 4 homolog B)
- Dnajb1 (DnaJ heat shock protein family (Hsp40) member B1)
- Id2 (inhibitor of DNA binding 2)
- Prr5l (proline rich 5 like)
- Sema4c (semaphorin 4C)
- Miga2 (mitoguardin 2)
- Grk6 (G protein-coupled receptor kinase 6)
- Cntfr (ciliary neurotrophic factor receptor)
- Rapgef2 (Rap guanine nucleotide exchange factor 2)
- Smarca2 (SWI/SNF related BAF chromatin remodeling complex subunit ATPase 2)
- Lrp2 (LDL receptor related protein 2)
- Npas2 (neuronal PAS domain protein 2)
- Klhl20 (kelch-like family member 20)
- Map3k12 (mitogen activated protein kinase kinase kinase 12)
- Adamts7 (ADAM metallopeptidase with thrombospondin type 1 motif, 7)
- Ano1 (anoctamin 1)
- Nrbp1 (nuclear receptor binding protein 1)
- Spire1 (spire-type actin nucleation factor 1)
- Clock (clock circadian regulator)
- Patl1 (PAT1 homolog 1, processing body mRNA decay factor)
- Tgif1 (TGFB-induced factor homeobox 1)
- Arhgap21 (Rho GTPase activating protein 21)
- Med26 (mediator complex subunit 26)
- Ca8 (carbonic anhydrase 8)
- Retreg1 (reticulophagy regulator 1)
- Tshz3 (teashirt zinc finger homeobox 3)
- Igfbp3 (insulin-like growth factor binding protein 3)
- Tnrc6b (trinucleotide repeat containing adaptor 6B)
- Kbtbd8 (kelch repeat and BTB domain containing 8)
- Fmr1 (fragile X messenger ribonucleoprotein 1)
- Ppp2r5e (protein phosphatase 2 regulatory subunit B', epsilon)
- Mphosph9 (M-phase phosphoprotein 9)
- Rhebl1 (RHEB like 1)
- Usp32 (ubiquitin specific peptidase 32)
- Tfcp2l1 (transcription factor CP2-like 1)
- Csmd1 (CUB and Sushi multiple domains 1)
- Rbms1 (RNA binding motif, single stranded interacting protein 1)
- Phtf2 (putative homeodomain transcription factor 2)
- Zmynd11 (zinc finger, MYND-type containing 11)
- Itga6 (integrin subunit alpha 6)
- Prickle2 (prickle planar cell polarity protein 2)
- Kcnc4 (potassium voltage-gated channel subfamily C member 4)
- Ccm2 (CCM2 scaffold protein)
- Zfyve9 (zinc finger FYVE-type containing 9)
- Pik3cb (phosphatidylinositol-4,5-bisphosphate 3-kinase, catalytic subunit beta)
- Atp2c1 (ATPase secretory pathway Ca2+ transporting 1)
- Kcna4 (potassium voltage-gated channel subfamily A member 4)
- Mpped2 (metallophosphoesterase domain containing 2)
- Zfp445 (zinc finger protein 445)
- Esrp2 (epithelial splicing regulatory protein 2)
- Chd5 (chromodomain helicase DNA binding protein 5)
- Prc1 (protein regulator of cytokinesis 1)
- Pde5a (phosphodiesterase 5A)
- Nup153 (nucleoporin 153)
- Entpd5 (ectonucleoside triphosphate diphosphohydrolase 5)
- Slc6a8 (solute carrier family 6 member 8)
- Usp33 (ubiquitin specific peptidase 33)
- Slc24a3 (solute carrier family 24 member 3)
- Syt1 (synaptotagmin 1)
- Lsm12 (LSM12 homolog)
- Aldh3a2 (aldehyde dehydrogenase 3 family, member A2)
- Camsap1 (calmodulin regulated spectrin-associated protein 1)
- Abr (ABR activator of RhoGEF and GTPase)
- Mab21l2 (mab-21 like 2)
- Mb21d2 (Mab-21 domain containing 2)
- Atp10a (ATPase phospholipid transporting 10A (putative))
- Klhl42 (kelch-like family, member 42)
- Sgk1 (serum/glucocorticoid regulated kinase 1)
- Nipa2 (NIPA magnesium transporter 2)
- Igf2r (insulin-like growth factor 2 receptor)
- Zfp385b (zinc finger protein 385B)
- 2510039O18Rikl (RIKEN cDNA 2510039O18 gene like)
